ZGPAT (zinc finger CCCH-type and G-patch domain containing)
Homo sapiens, ChEA3 tissue library, circulatory

Content: genes co-expressed with the factor in samples of this tissue

Co-expressed genes (300):
CXXC1, DUS1L, ATG4B, ADCK5, COMMD5, SIRT7, MRPL38, CEP131, GPKOW, STK11IP, SLC66A1, NUBP2, E4F1, DGCR6L, RPUSD1, SLC25A39, C1orf159, ENKD1, COMTD1, PPP1R16A, ZNF707, TRABD, MRPL28, MRPS34, DCXR,
KATNB1, TMEM11, CCDC22, NELFB, PEX16, NOL12, TMUB1, WRAP73, SSNA1, MIIP, ACD, KLHL17, DEF8, TSEN54, DECR2, CSNK1G2, PUF60, YDJC, NMRAL1, NDUFS8, GPS1, FO538757.1, RHOT2, FBXL6, CCDC137,
ZDHHC12, POLR2E, ENDOG, RBM42, KPTN, MRPL41, MRPL55, CTU2, PAXX, FAM174C, PTGES2, APRT, POLRMT, SPOUT1, MCAT, RBM38, AURKAIP1, ZBTB48, FAM50A, RCE1, GPATCH3, TAF6L, GFER, SELENOO, THAP4,
ARMC7, PRPF31, WASH7P, PIN1, ADAT3, LRRC14, SLC66A2, SMPD2, INTS11, ADRM1, MYG1, TMEM161A, RNF126, TMEM54, ELMO3, PPM1J, LRFN4, RAC3, TOP1MT, MRPL4, NOSIP, PPCDC, TRAF2, SPR, ZNF787,
PUSL1, TUSC2, TMEM177, ZNF408, SAC3D1, BRMS1, SPATA2L, PEX14, TARBP2, UBAC1, SLC25A10, MLST8, BRAT1, FPGS, GAS2L1, SCO2, MRGBP, AUP1, SNX8, CDPF1, PMPCA, TRIP10, AAMP, IKBKG, NDUFAF8,
ADISSP, RASSF7, ATP6V0E2, CENPT, THAP7, CCHCR1, ELFN2, TRADD, MUTYH, LRRC45, RNF166, FAM229A, TELO2, CPSF4, TEN1, TMEM86B, MRPS2, DPH2, BORCS8-MEF2B, SYNGR2, FDXR, DDX54, SNORC, DOHH, DNTTIP1,
EIF6, NDUFB11, IDH3B, DRC4, C1QTNF12, NOC4L, ATP5F1D, STUB1, PEMT, OTUB1, RGS19, SARS2, CHMP1A, LAGE3, NSMF, CCDC124, HMG20B, ZFAND2B, SDF2L1, SH3GLB2, EMC9, ATPAF2, MRPL12, NAA80, MON1A,
YJU2, F12, WDR18, ZNF837, RILP, STK32C, UCK1, BBLN, CLPP, DHX34, ZNHIT2, EOLA2, PEX10, PAQR6, VPS28, NDUFV1, HYAL3, EMC8, SNRNP70, IDH3G, FZR1, TSEN34, TFPT, ZDHHC18, FAM110A,
CCDC106, ESS2, MTX1, TMEM160, TCF25, UQCRC1, ZFTRAF1, PDF, PRR7, SCAND1, GCAT, UCKL1, DDX28, CNIH2, BCL7B, MACROD1, TEX264, RITA1, ZMYND19, ALKBH4, FAHD2CP, IRF3, PHB1, RUSC1, CHST10,
CAPN10, LRWD1, LPAR2, RHOF, CLUH, GRK6, TMEM222, BAD, SHARPIN, PDXP, HCN3, MRPS12, ANKRD54, C19orf47, TRAPPC2L, BOP1, PRICKLE3, SLC75A1, ZFPL1, LIME1, MTG1, NHERF1, HSPBP1, GNB2, ZNF593,
WRAP53, KIF12, TSR3, TEDC2, OGFOD3, CYC1, C6orf136, GLI4, ASIC3, SIRT6, SDHAF1, ECE2, MAPK11, CTDP1, PEPD, SURF2, TRAF4, DEDD2, SLC39A3, UBL4A, ABHD16B, SLC2A8, ATG101, RPUSD3, NTHL1,
WASH3P, IQCC, HRAS, ZNF511, NAGPA, ATXN7L2, PQBP1, TNIP2, RABL6, FAM131C, CTU1, POP7, QTRT1, RAB40C, PIERCE1, PPFIA3, TBL3, C16orf95, BCAT2, ANKRD23, PRPF6, ARHGAP39, CPTP, SMYD5, HES4
